Gene set: localized skin lesion
Species: Homo sapiens
Database: Harmonizome dataset HPO Gene-Disease Associations
Description: A lesion of the skin that is located in a specific region rather than being generalized. (Human Phenotype Ontology, HP_0011355)
Link: http://compbio.charite.de/hpoweb/showterm?id=HP:0011355
Set type: phenotype
Association: gene-phenotype associations by mapping disease genes to disease phenotypes
Measurement: association by data aggregation

Genes (433):
A2ML1, ABCB6, ABCC6, ACP5, ADAMTS2, ADAR, AIP, AIRE, AK2, AKT1, ALAD, ALDH18A1, ALPL, ALX3, ALX4, ANK1, ANKRD11, ANTXR1, ANTXR2, APC, APOB, APOC2, APOE, AQP5, ARHGAP31,
ARMC5, ASAH1, ASXL1, ATM, ATP2A2, ATP2C1, ATP6V0A2, B3GALT6, B3GLCT, B4GALT7, B9D2, BAZ1B, BCOR, BLM, BLNK, BMS1, BRAF, BRCA2, BRIP1, BTD, BTK, BUB1, BUB1B, BUB3, CARD9,
CAV1, CCDC22, CCN2, CCR6, CCT5, CD79A, CD79B, CD96, CDH3, CEP57, CHD7, CHL1, CHRNA7, CHRNG, CHUK, CLEC7A, CLIP2, CNTN4, COL1A1, COL1A2, COL3A1, COL5A1, COL5A2, COL7A1, COX7B,
CPOX, CRBN, CREBBP, CTC1, CTLA4, CTNND2, CTSC, CUL4B, CYBA, CYBB, CYLD, CYP27A1, DCHS1, DDB2, DEAF1, DHCR24, DKC1, DOCK6, DOCK8, DPAGT1, DSC3, DSP, DST, EBP, EDA,
EDAR, EDARADD, EDN3, EDNRB, EFTUD2, EIF2AK3, ELANE, ELN, ELOVL4, EOGT, EPHX2, ERCC2, ERCC3, ERCC4, ERCC6, ERF, ESCO2, EYA1, FANCA, FANCB, FANCC, FANCD2, FANCE, FANCF, FANCG,
FANCI, FANCL, FANCM, FAT4, FBN1, FERMT1, FGF3, FGFR1, FGFR2, FGFR3, FKBP10, FLNA, FLNB, FOXC2, G6PC1, GABRD, GATA4, GATA6, GBE1, GDF1, GJB2, GJB3, GJB4, GJB6, GNAI3,
GNAQ, GNAS, GNPTAB, GORAB, GPC3, GRHL3, GSC, GTF2I, GTF2IRD1, H19, HBB, HCCS, HDAC8, HFE, HIC1, HLA-B, HLA-DPB1, HLA-DQB1, HLA-DRB1, HOXA13, HPS1, HRAS, IDH1, IDH2, IGHM,
IGHV4-34, IGLL1, IKBKG, IL12B, IL17F, IL17RA, INSR, IRF5, IRF6, IRX5, ITGA6, ITGB4, JAG1, JUP, KANSL1, KAT6B, KCNAB2, KCNJ2, KCNK9, KDM5C, KDM6A, KIAA0319L, KIF11, KIF1B, KIF7,
KIT, KITLG, KLLN, KMT2A, KMT2D, KRAS, KRT1, KRT10, KRT14, KRT17, KRT2, KRT5, LAMA3, LAMB3, LAMC2, LBR, LDLR, LDLRAP1, LEMD3, LETM1, LIFR, LIG4, LIMK1, LIPC, LMNA,
LPL, LRRC8A, LYST, MAP2K1, MAP2K2, MASP1, MBTPS2, MC1R, MED12, MEN1, MGP, MITF, MLH1, MLX, MMP1, MMP2, MPL, MPV17, MSH2, MSH6, MSX2, MT-CO1, MT-CO2, MT-CO3, MT-ND1,
MT-ND4, MT-ND5, MT-ND6, MT-TF, MT-TH, MT-TL1, MT-TQ, MT-TS1, MT-TS2, MT-TW, MTAP, MVK, MYD88, NAA10, NBN, NCF1, NCF2, NCF4, NELFA, NF1, NF2, NFIX, NGF, NHP2, NKX2-5,
NME1, NOD2, NOP10, NOTCH1, NOTCH2, NOTCH3, NRAS, NSD2, NSDHL, NSUN2, NTRK1, OCRL, OFD1, ORC1, PAFAH1B1, PALB2, PAX1, PAX3, PCNT, PDE11A, PDE4D, PDE8B, PDGFB, PDGFRB, PEPD,
PIGL, PIK3CA, PIK3R1, PKP1, PLEC, PLOD1, PMS2, POLD1, POLH, POLR1C, POLR1D, PORCN, PPOX, PRDM16, PRKAR1A, PROC, PROS1, PRTN3, PSTPIP1, PTCH1, PTCH2, PTDSS1, PTEN, PTH1R, PTPN11,
PTPN22, PYCR1, RAB23, RAB27A, RAD51C, RAF1, RBBP8, RBM28, RBM8A, RBPJ, RECQL4, RET, RETREG1, RFC2, RIT1, RMRP, ROR2, RTEL1, SALL1, SAT1, SATB2, SDHB, SDHC, SDHD, SEMA3E,
SEMA5A, SERPINB7, SF3B4, SH3BP2, SHANK3, SIX1, SIX5, SKI, SLC29A3, SLC2A10, SLC37A4, SLC39A13, SLC39A4, SLC6A19, SLURP1, SLX4, SMAD3, SMARCAL1, SMPD1, SNAI2, SOS1, SOX10, SOX18, SPRED1, SPTLC2,
STAT1, STAT3, STEAP3, STK11, SUFU, TAP1, TAP2, TAPBP, TBL2, TBX1, TBX2, TBX4, TCF3, TCF4, TCOF1, TERC, TERT, TFAP2A, TGFBR1, TGFBR2, TINF2, TMC6, TMC8, TMCO1, TNFRSF11B,
TNFRSF1A, TNXB, TP63, TRAF3IP2, TRAF6, TREX1, TRIM37, TRPV3, TSC1, TSC2, TTPA, TWIST2, TYR, UBE2A, UBE3B, UBR1, UROD, USB1, VHL, VPS13B, WAS, WASHC5, WIPF1, WNK1, WNT5A,
WRAP53, WRN, XPA, XPC, YWHAE, ZFPM2, ZMPSTE24, ZNF469
